Organism: Bos taurus
Source: Gene Ontology annotations
Aspect: biological process
Evidence codes: IEA electronic annotation; ISS sequence or structural similarity

Genes annotated directly (2):
- PEX16 (peroxisomal biogenesis factor 16): involved in, ISS
- SEC16B (SEC16 homolog B, endoplasmic reticulum export factor): involved in, IEA

GO term: ER-dependent peroxisome organization
A process of peroxisome organization in which assembly or arrangement of constituent parts takes place in the endoplasmic reticulum.
Identifier: GO:0032581
Synonyms: endoplasmic reticulum-dependent peroxisome organization; ER-dependent peroxisome organisation
Parent terms: is a peroxisome organization
